Organism: Homo sapiens
Source: MSigDB 2026.2.Hs, GO biological process

Members (15):
ORMDL2, ORMDL3, PRKCD, SPHK1, GLTP, SIRT3, PAQR4, SPHK2, SGMS1, ABCA2, PLA2G6, ENPP7, PRKAA1, ORMDL1, SAMD8

Set: GOBP_REGULATION_OF_SPHINGOLIPID_BIOSYNTHETIC_PROCESS
regulation of sphingolipid biosynthetic process
Exact source: GO:0090153
